Gene list: PCCA
Species: Homo sapiens
Database: Harmonizome dataset NURSA Protein-Protein Interactions
Description: propionyl CoA carboxylase, alpha polypeptide. The protein encoded by this gene is the alpha subunit of the heterodimeric mitochondrial enzyme Propionyl-CoA carboxylase. PCCA encodes the biotin-binding region of this enzyme. Mutations in either PCCA or PCCB (encoding the beta subunit) lead to an enzyme deficiency resulting in propionic acidemia. Multiple transcript variants encoding different isoforms have been found for this gene.[provided by RefSeq, May 2010] (NCBI Entrez Gene Database, 5095)
Link: http://www.ncbi.nlm.nih.gov/gene/5095
Set type: interacting protein
Association: protein-protein associations by co-occurrence of proteins in complexes recovered using IP-MS
Measurement: protein complex by immuno-precipitation followed by mass spectrometry

Genes (1):
- ACACA (acetyl-CoA carboxylase alpha)
